Organism: Homo sapiens
Source: Harmonizome dataset CCLE Cell Line Gene Expression Profiles
Set type: cell line
Association: gene-cell line associations by differential expression of gene across cell lines
Measurement: gene expression by microarray

High expression (213):
ATP6V1A, PLEKHA1, LOC100507634, TMEM252, ARL13B, LAMC1, PTPN3, OSBPL10, WDFY3, SETD2, NAPEPLD, QTRT2, CTDSPL, SPON1, HOXB6, GAS2L3, TSPAN12, GRB14, WDFY3-AS2, ECT2, CCDC51, GRAMD1C, LAMB2P1, GTF2E1, KANSL1L,
SEMA3G, NAA50, MON2, GPRC5C, PITPNC1, PLXNB1, PCCB, SST, TRNT1, ZNF148, COL26A1, RAB40B, MEGF9, SLC6A13, DZIP3, SIM1, KCNH3, ITPR3, CNOT10, MBD5, TOM1L1, CNTN4, TCAIM, UBE2E2, ADAMTS9,
MLF1, APEH, GUCA1C, DCAKD, ZNF780A, ACAD9, HEXIM1, IFT56, CCDC93, PDPR, LOC100506325, BCAT2, RPGRIP1L, LOC100133039, WASHC4, UBP1, PRMT9, SCIN, POU3F3, MOGAT1, TBCD, ERFE, U2SURP, LINC00173, HOXA-AS2,
GLB1, GOLIM4, HOXB8, SEMA6A, PDXK, MAP3K14, CLSTN1, KCNV1, CDH16, ACMSD, SLC6A12, OXSM, HIPK2, FAM201A, PKP4, ENDOU, ARMC7, CLDN1, LRP6, KCP, NUDT9, FOSB, SALL1, CCM2L, VLDLR,
RAPGEF3, NPHP3, KCNIP1, FLJ21369, HOXA2, MECOM, LOC100506125, CSRNP1, SHISA3, SLC5A9, LINC01465, LOC100286925, MYOM3, TEX10, ADM5, ARHGEF28, LINC00472, HACL1, RNF144B, MKRN2, VCAN, NECTIN3-AS1, FBXL2, DNAI4, STAG1,
SLC3A1, DDX52, LRTM3, PPM1B, ARIH2, UTRN, PPP2R5A, GGACT, OMA1, PATJ, RASSF9, ENPP5, SLC48A1, CFAP43, IP6K2, PPP1R1A, PCSK5, TRHDE, ADHFE1, NFAT5, ERLN, RSPH14, IFNA16, SPATS2, C6orf52,
IP6K1, ADGRL2, BCO1, CEP83, HEXIM2, FGD5-AS1, NME5, ADCY5, POMGNT2, RAB5A, GFM1, NPHP1, PTPN23, LOC100506469, WDR59, DNAAF11, NKTR, NALF1, CMC1, NFIA, DPP4, PAX8, HSDL2, SCAP, ZZZ3,
MECR, DIP2C-AS1, ATG3, C5AR1, ABHD14A, HOTAIRM1, KIF20A, OR7D2, SEMA4B, NDUFAF3, KIF9, WDR48, FRMD4B, BBX, NR4A1, SLC47A2, PAQR8, OXNAD1, ZNF596, DZANK1, SSH2, LOC284950, CCDC148, PRODH2, LOC100289361,
WDR33, SNX4, DENND6A, COX11, SPICE1, HOXB5, CWC25, HOXB3, DACH2, FABP3, HOXA5, CEP63, FRMD4A

Low expression (151):
C6orf62, TRIM39, PPP1R11, SQLE, TDP2, ABT1, ABCF1, MOV10L1, MRPS18B, SPCS3, SSR4, CISD2, E2F3, RPL10L, FAM3A, POLR1H, TFCP2, HCG18, HMGN4, HLA-DRB6, PCGF3, TRIM27, RNF113A, ADCY3, MMD2,
ZNF605, MAPDA, FBXO8, APEX2, GLDN, LOC100129917, RAPGEF1, MCMDC2, IAH1, VGLL1, MCTS1, LINC00467, RPS6KB2, PRB4, UBE2L6, ZNF513, BTN2A1, STK17A, TLX3, POMT1, LCMT2, SKIC3, C8orf76, RBP7, UBB,
ADH4, RBBP5, LDLRAD4, FMN2, AMN1, TP53INP2, JAK1, TRIM4, NKAP, C1orf56, PQBP1, PEX16, UBE2A, EDF1, TXNIP, TRAPPC11, INSYN1, MC3R, GRIPAP1, ACOT13, KCTD4, KIF7, RBPJ, LOC400692, CDH10,
LIN28B, GCGR, NT5C, CHMP4A, IFT70B, KDR, LECT2, LARP7, TTPA, C1QTNF4, HLA-F, FBXO41, NEURL1, BTN3A1, TAFA4, TMEM101, MSH6, SNX12, DGKG, CST11, CYTL1, PRIMPOL, CHRNB2, ANKRD37, TMEM42,
CASP3, MT3, HLA-J, BAG2, HCRT, PAX9, WDFY4, GNB2, DHRS7, PTN, ADAMTS2, LOC100132356, CCNQ, HECW1-IT1, ACTL6B, TOGARAM1, SOX1, DIO2, HOXD10, JMJD4, NMB, GPER1, EEA1, CHRM1, ATAT1,
CCDC85B, MSMO1, SNHG8, NOL4, ZBTB16, FGF21, SIDT1, LIFR-AS1, DLL1, CYP20A1, MLKL, ACTR10, GALNT16, SLC28A3, IGHV4-31, UXT, CDKN2AIP, GPRIN3, TRANK1, RBMY2FP, H1-3, ZSCAN26, ENPP6, CASP4, SPMAP2,
LINC00526

Gene set: HEC1B
